# Signaling by Retinoic Acid

Organism: Rattus norvegicus
Source: Reactome, Enrichment Map gene sets
Note: members projected from human orthologs

Genes (41):
Adh1c, Adh4, Akr1c1, Akr1c2, Aldh1a1, Aldh1a2, Aldh1a3, Aldh8a1, Crabp1, Crabp2, Cyp26a1, Cyp26b1, Cyp26c1, Dhrs3, Dhrs4, Dhrs9, Dlat, Dld, Fabp5, Pdha1, Pdha1l1, Pdha2, Pdhb, Pdhx, Pdk1,
Pdk2, Pdk3, Pdk4, Ppard, Rara, Rarb, Rarg, Rdh10, Rdh11, Rdh13, Rdh14, Rdh7, Rxra, Rxrb, Rxrg, Sdr16c5

Identifier: R-RNO-5362517.1
